# cardia cancer

Organism: Rattus norvegicus
Source: Rat Genome Database disease ontology annotations
Evidence codes: ISO sequence orthology

A cancer located in the gastric cardia.

Shown not to apply (1):
- Mthfr (methylenetetrahydrofolate reductase): no association, ISO PMID:24615072

Further genes annotated to more specific terms (2):
Alb, Xrcc1

Identifier: DOID:10548
Synonyms: Ca cardia - stomach; malignant neoplasm of cardia of stomach
Parent terms: is a stomach cancer
Child terms with annotated genes: gastric cardia carcinoma (2)
